# SP1 (Sp1 transcription factor) (part 5 of 9)

Organism: Homo sapiens
Source: GTRD 20.06
Method: at least one ChIP-seq meta-cluster of the factor in the promoter, -1000 to +100 bp from the transcription start site

Bound genes, continued:
POFUT1 AC009630.3 ENSG00000262791 CCDC43 ADORA1 LOC100288123 EXOC2 INSM2 ENSG00000259341 TBC1D30 NOC2L IVNS1ABP RNU7-70P UBE2R2 CATSPER4 ENSG00000279901 RNU2-66P CLDN7 HSD17B7 CIMAP1C KLF16 ANP32AP1 MTSS2 ENSG00000259347 SNAP25-AS1
IVL AL109933.1 IL31RA SNRNP48 AP001189.4 SORD2P DLGAP1 FAM89B ENSG00000272994 TFAP2E-AS1 SLC9A3 SMG7 AP3S1 ARPIN-AP3S2 CST9 ABCE1 TRIM50 ISLR SYT15 ARHGAP45 MIR3913-1 RNU6-237P PRPSAP2 NAA38 LY75
ENSG00000283084 ITGA2 ADAMTS3 KIAA0930 FKBP11 PTPRT ENSG00000259353 RAPGEF6 ENSG00000249898 AC011474.2 LOC124902453 ARSI AC021594.2 ZNF365 AC063919.1 RSPO2 AC012615.1 ENSG00000225297 NXT1 LAMC3 DIP2B DPEP2 ARHGEF11 SFN ITFG1
FCRL6 ENSG00000251204 AC084781.2 RIMS4 HMX2 HDAC5 BLK FAM157D CCDC89 USP20 UBXN6 MMP16 KLHL20 TLX1 ZNF385B RN7SKP276 TDO2 PLIN1 MIR4296 RPL12 HSD17B14 PNPLA2 ENSG00000279362 AL109811.4 ENSG00000283253
ZNF475 RPUSD4 RNY3P16 DDX24 LINC01414 DSTYK ENSG00000258038 AC010997.5 PRKCSH RBM11 UBL7-DT PCDHGB1 ELK3 TSGA10 FAM149B1 AP000786.1 TWSG1 ENSG00000258674 FXYD7 AC117498.1 ARFIP2 C15orf62 ATP13A1 LINC00574 CYTH2
TUBA1A B4GAT1 COPS5P2 LPAR6 RNA5SP528 HDGFL1 GJD2-DT SEZ6L2 CD82 MXRA5 ANKRD45 LINC01331 ZNF24 SOCS5P5 ABCF2 CBR3-AS1 LOC124902923 HAO2 CD46 SNAP91 TCF20 DDB1 ENSG00000272172 LSM2 TNFRSF10A
NTAN1 NOSIP ADPGK INPPL1 ACO1 AP004609.3 LOC105374655 PTPN21 PHB1 CNR1 LNC-RHL1 RN7SL326P TBCB RPAIN TEX41 PRR35 VARS1 LOC101928844 SNORD118 AL035427.1 HSPA12A-AS1 RPP30 BANP AIMP1 RPL37P20
ACY3 ENSG00000251161 AC006538.1 LINC00052 IP6K2 KCNJ10 ENSG00000234323 MAB21L4 TMEM121 SNORD12C AC067750.1 QPCTL ENSG00000281938 AC006504.7 ANKRD26P4 ENSG00000254042 ZBTB20-AS1 NEU2 DUSP22 HMOX1 TIMM50 KCNQ5 SNORD19 HLA-G ZNF135
CRISPLD1 AC027307.1 DYM CD8A SEC14L1 MOV10L1 AP002807.1 KLHL36 FOXN3P1 LINC01547 RNA5SP90 FGD5 ENSG00000256035 DCTD LHX1 AK6 ATOSB ENSG00000273171 TBX3 ENSG00000234816 USP15 MIR503 ENSG00000269471 SERGEF TTC3
TJP3 TM4SF19-AS1 LOC105373346 RPS27AP4 RPL17P2 BMF C1orf94 ZFYVE1 AL050403.2 HEXIM1 CCNG1 FARS2 AC109454.2 ENSG00000214106 SMC5 RBM34 ENSG00000268892 ENSG00000258529 PLIN4 AC012181.1 SHC2 DENND2D FZD5 ENSG00000279476 ENSG00000258582
EIF2B2 HMSD AC137630.3 NCAN UBQLN4 ENSG00000252409 NMU UBE4A ENSG00000239500 SYCE1L ENSG00000258805 RPS17P6 PDLIM4 STEAP4 ZNF582-DT LINC00619 PGBD2 AC025442.1 ENSG00000255642 LOC100418888 ENSG00000223475 AFG2A IL2RG HNRNPM ACOT2
CSHL1 ENSG00000243930 ENSG00000279599 ENSG00000267725 SF3B2 ENSG00000279029 TH2LCRR INHBA ENSG00000257137 NBPF15 FKBP9 AC015726.2 AL035691.1 CCT8 CAPN1 SMYD3 G2E3 ENSG00000228065 SERPINB9 PGRMC2 ENSG00000238008 AC118658.1 SCFD2 SUSD5 SKOR2
FUCA2 LOC101927143 EPS15-AS1 GPR12 TPD52L1 ECE2 PDGFA ZNF497 ATP6V1F HUWE1 LAMA2 CPA5 LOC124902629 BX323046.1 LINC00907 PLPP4 ZNF672 SPINT1 CARD8 IPO5 POLR2I ENSG00000198526 FBRSL1 AC023906.3 HSH2D
ENSG00000241690 PDE7A MIR3912 ZRSR2 ENSG00000237121 TM9SF4 BDH1 MIR3944 LINC00856 WDR31 ADGRL2 FXN TSG101 TSPYL4 DCP1A ENSG00000236677 SFMBT2 SLC16A14P1 FBXO7 AC100793.2 PPM1K-DT MYORG KLK8 AC008763.1 MTUS2
AL022322.1 CYP21A2 PTCHD1 DEFB110 BBS2 ZNF594-DT MBL2 ALKBH2 ENSG00000274075 ENSG00000258777 ENSG00000270673 ENSG00000278952 ENSG00000213201 ENSG00000254552 LOC102724087 CASR HOXD11 RAMACL CYP2T3P KIAA0232 ENSG00000259843 EIF5A2 GSC ENSG00000234279 DCBLD2
SHANK2 ENSG00000179277 AC074327.1 RGS6 AC010463.2 C1GALT1 CFAP144 CDK5 HSP90B2P GRK4 MTPAP DPH7 LGALSL FRA10AC1 ENSG00000272931 RMI2 RPL29 TPST2 KAT8 LOC124900291 ABHD15 ENSG00000176222 EXOC5 LOC105274304 OFD1P17
S100PBP ENSG00000213279 ADPRHL1 PCNT LOC124900637 MYBPC1 KLHL38 RPL21P45 ENSG00000277922 DNAAF3-AS1 ENSG00000266904 AC100791.2 RTN4IP1 SETD6 ENSG00000237301 MFSD2A ENSG00000280042 RAD54L STRA6 RPL21P43 RAD17 CGB2 ENHO SNORA25B ENSG00000260148
FBXO24 ENSG00000260249 GPC2 ZNF831 PDF STMN1 TRAPPC10 ARL6IP6 AC007570.1 ENSG00000264920 XIAP HS3ST6 LOC105370777 AHRR COL8A1 AC127537.1 PLCL2 PCSK7 ENSG00000255236 RBPMS2 AC010761.2 SBK2 LINC01947 AC026471.5 CD22
FGF2 TADA2A GHDC NDEL1 OGFR-AS1 PAEPP1 RN7SL38P JHY PDGFA-DT NINL DYNLL1 ENSG00000237206 WAC FDX1 GTPBP2 DNAAF4-CCPG1 H3C10 LOC105374971 ZNF70 HFE NIT1 AC007375.3 NLRP6 TRAJ11 RPUSD1
LINC02166 HIST1H3B AC040934.1 AC123595.1 DONSON ZNF688 MCUR1 ANKRD11-DT ZCRB1 RERG CORO1C ENSG00000235105 RNU6-858P RCN3 PPP5D1P WASF3 TLE4 ENSG00000239332 SMAP2 MIR141 EXOC1L RPL9P14 MBD3 AC008738.3 TATDN3
MAPRE2 AL356218.1 LMO7-AS1 ZC2HC1A POLR2J MRPS10 AC009041.1 RNA5SP40 AC093702.1 MET CTBP1 TTLL10 LPAR2 PFN2 PAXIP1-DT MIR4656 FAXDC2 STK11 LDLRAD4-AS3 ENSG00000280225 HSPA13 MPLKIP INSR AC068189.1 SPO11
ISM2 LOC124902013 PTPN12 CFAP90 CCL22 FUZ KCNMB4 UTP6 ZCCHC17 CCDC63 PA2G4 ENSG00000275033 ENSG00000249410 SYT9 SPIN4 ENSG00000225413 NKRF AP001363.2 AC104316.2 DOCK7-DT ENSG00000262587 IFTAP ARX C11orf21 AL121829.2
XXYLT1 PXDN MIR30D CFAP68 NPHP3 ENSG00000282933 PARP2 MIR642A AC010163.1 AC073508.3 AGRN MAP4K3-DT SLC35E3 AL049780.2 LINC02434 HLA-F-AS1 MTND1P15 VIRMA IL18R1 CFAP206 BRWD1 B3GNT9 STX12 PALM2AKAP2 MSANTD2-AS1
PAX1 AC006058.3 CCNDBP1 HOXC6 AL049612.1 ENSG00000277971 QRICH2 CMTR1 ENSG00000282840 ANKRD22 COX15 EXOSC5 NCAM2 STON1-GTF2A1L ENSG00000233008 PJA2 LMX1B JARID2-AS1 RNU6ATAC18P RP1L1 AC010504.1 LINC01679 GPHA2 MAGED1 AL512408.1
PEBP4 BEAN1-AS1 KIFAP3 ABI1 ENSG00000270136 TNFRSF13B RAC2 CORO1A MRGPRF-AS1 LIMD1 PDZD8 SP140L MLX TAL1 NEK5 IL13 TUT1 EMX2 AC108025.1 WDR86 ENSG00000225126 PRR23A DHODH RETREG2 DLGAP1-AS6
DUSP3 MIR9-1HG NPY2R BPNT2 TMEM191B TMEM138 RMP64 M6PR SMAGP GNB1-DT LINC02754 ZNF555 SMC6 ZNF658 ENSG00000261054 ZNF358 ZNF347 ARHGAP18 SV2C UGT1A9 CMPK1 CCDC187 AC068418.1 ENSG00000230555 STAG3L1
ENSG00000257433 EFS ENSG00000282836 PAX8 TPI1 ENSG00000231550 ENSG00000232882 LSG1 AC107973.1 XAB2 ARL6IP5 TIMELESS BMP6 FASTKD5 AC025031.4 ENSG00000283263 NAF1 OTC ENSG00000227097 ENSG00000236818 NEUROG2 ENSG00000262304 KNSTRN MTMR7 IFT38
TAF3 HRK SNRPN ENSG00000276570 NABP2 FXR2 EPN1 ENSG00000228616 LOC105377730 CLASRP SP8 AL450469.1 LRP4 NOD2 CAVIN2 MIR5088 ADAMTSL1 CRTAC1 AL590483.2 ENTPD3-AS1 OBI1 ENSG00000279283 ENSG00000262302 AC211476.2 GJC1
CLEC1A AL110504.1 ZNF236-DT NPTX2 ENSG00000182109 ACTN2 ARHGAP15 ERN1 ZNF436-AS1 AL360268.1 LOC100130587 AC006027.1 IL27RA SIN3B NUTF2P6 ZKSCAN2-DT C1S SLC22A12 SLC25A31 ENSG00000249406 SEPTIN8 DHRS1 CTCFL MTARC1 DPP10-AS1
DOC2B LOC101928450 RNU6-9 ENSG00000196096 UBL4A SETD5 AC108136.1 ENSG00000266673 NEK3 SIVA1 LOC124904039 ENSG00000233457 AC135050.1 MIR3158-1 ENSG00000254812 BBS10 TUT4 LINC01775 ADO SPATA12 DQX1 LOC124904048 SALL1 SRP19 ENSG00000215447
SNORD13 INTS6 COX7A2 COX6A1 CA5B TNFAIP1 ZNF460 KIAA0753 EN1 GLIS1 ANKRD53 ZNF284 APLP2 KMT5AP3 ENSG00000263307 LINC01446 AC004584.3 PCDHAC1 H3C12 MGST1 WDR76 RPL23AP89 TBX20 BIN2 TRIM59
ENSG00000237939 P4HTM YPEL3-DT BNIP3L ENSG00000276067 GOLGA2 AC007663.4 EEF2K GBP5 ENSG00000254427 LINC00939 NRIP2 TOR1AIP1 ADGRA3P1 MRPL18 ANKRA2 LOC124904863 TMEM30A-DT ENSG00000273750 LINC00964 ZNF780A ENSG00000279407 FUT3 TMEM123-DT ZNF385C
UNC45A ENSG00000251521 ITSN1 AC012184.1 LOC105371712 ENSG00000282940 ENSG00000233073 DOCK5 ENSG00000256615 AC012306.2 NTNG1 EMILIN3 INSYN1 STK32A TNK1 MAP1LC3B MYH9 ZNF295-AS1 LAGE3 GIMAP5 PDP1 ENSG00000133961 TYW5 CCNI2 ENSG00000251026
CTSO ENSG00000269388 MIR7106 AC079610.1 AC023511.1 PYGM OCEL1 STXBP5-AS1 WWOX-AS2 AC137936.1 QTGAL ZFAND4 MAP9 MIR4790 HOXA6 AP000282.1 DPP3 PC CCDC166 ADAM6 PYGB PLEKHG3 ENSG00000246889 WSB1 CCDC102A
ENSG00000235072 TINAG EPHB1 VSTM1 MRPS18B ENSG00000272677 SHC3 STMN2 LOC124902280 ENSG00000263729 RPS2P29 AC087623.2 LRP4-AS1 UCP1 SF3B3 MIR6766 ENSG00000215288 DPY19L4 ENSG00000213486 TOX-DT AL135818.1 FENDRR SPMAP2L FAM217A TESK1
SNX31 LRRTM3 AP001269.4 LRRFIP1 SNHG15 TVP23B LINC01914 GNL3LP1 CMTM4 ANKRD24 ZMYND10 SKA2 KLK4 SHF SYMPK ENSG00000253959 PPARG FNDC10 LBHD1 PIN1P1 THNSL1 MS4A1 HOXA3 AL731571.1 KICS2
SNX16 LINC03064 AL356652.1 SSTR1 ZNF829 AP001505.1 PYROXD1 SH2B3 ELMO1 MIR4508 STK16 VPS29 LINC02742 AP003059.1 CXorf38 RPL7L1 PIAS4 PILRB NIBAN3 PTPRA CYFIP2 LINC02172 ITGA4 ADAM8 APLP1
ENSG00000275437 AL442128.2 PLEKHG4B SULT1E1 ENSG00000278905 ZNF319 AL138995.1 RNASEH2A MED13 ENSG00000280134 ENSG00000253563 MIR6865 LOC441179 CCDC183 PIAS1 NOD1 ENSG00000225264 SHROOM1 UCN3 COMMD2 ST6GALNAC2P1 AC109349.1 PEG13 SLC7A11 ZNF764
ZNF890P HSPE1 HDGFL3 ENSG00000231228 ZNF804B HSD17B3-AS1 ENSG00000280050 MTCL2 LINC03107 ENSG00000261864 LOXL2 ENSG00000246982 ROSSALIND SNURF ADGRG6 GUCA2A URM1 SPTLC1P1 SIK2 ALKAL2 MIR4674 TMEM51-AS1 SAE1 SPR ZSCAN2
REPIN1-AS1 CFL1 HYKK BRPF1 IGHEP2 SLC25A4 ERBB2 PSMA2 PCDH19 ENSG00000273782 SLC66A1LP ENSG00000279227 CHRNB1 FAM43A LOC100506405 RNA5SP74 HOMER3 DLG1 VPS33A DXO CA9 NEURL1B ENSG00000260031 ENSG00000280178 AC026316.3
HLA-DPB2 SEMA3G LINC01426 GDPD3 CPNE9 RAF1 LINC02104 PLA2G4E-AS1 XPO1 ENSG00000274664 DIRAS1 CD200 BTBD10 CARHSP1 RPS19BP1 TRPC4 LOC105372068 RNF26 LOC105377155 LTC4S NAMPT FGD5-AS1 MIR6784 IFI35 TEKT3
ENSG00000278863 AC099329.1 MTMR9LP RBFOX3 BRD4 FAM162A POC1A AL121761.1 ENSG00000235298 ABHD17B KDM2B EIF2B5 TPT1 ATP6V1E2 ENSG00000276208 TMEM86A SCRT2 AP001972.4 TSLIG1 P2RY8 PTPRN2 ENSG00000279422 RNU6-878P GPR18 UHRF2
HS6ST1 MED14 CCDC159 ZBP1 SCN3B CNOT6L MON1A LRSAM1 BMPER KDM1B ANKRD36 ERCC3 TRUB2 AP001469.2 DCTN4 MIR150 KRT7 NOL12 ZFP36L2 NICOL1 COL1A2 MACROH2A2 ETNPPL SERPINE2 SLA
ENSG00000227766 KLHL12 ENSG00000230558 INTS6L-AS1 FGF9 FAM9C MTRR ENSG00000215478 ENSG00000235563 SNORD24 RNU6-821P CYP17A1 TMEM268 WDR35-DT ASH1L ENSG00000259953 ENSG00000264057 MIR6735 AC011473.3 POLR2E LINC00237 GHET1 LINC00943 IFI6 LINC02008
PHAX ARHGAP42P3 PMAIP1 RBM25 PHLDA1-AS1 SREBF1 AC003982.1 NT5DC3 RPLP1 AP000842.1 ZFHX3-AS1 ANKLE2 TCF7L1 AC074050.2 AL133342.1 OSCP1 TDRD10 COX4I2 AC006487.2 FMNL1 ENSG00000279487 RNU6-777P MNS1 KCNB2 RSL1D1
ENSG00000270098 ENSG00000236333 BTF3L4 CCDC191 ZNF563 ICMT-DT TCP11 PAK6-AS1 FBXO8 GREM2 UPP1 NFASC SEC11A LOC101927657 AC124066.1 ZNF766 NUDT15 HLA-A TGDS RFX6 PLCB2 AC009065.7 RGS4 GNG10 LINC00940
ENSG00000176007 USP6NL SMYD4 ZNRF4 KDM4C SLC39A11 PDCD1LG2 AC091179.1 ENSG00000271361 MAST4 KCTD7 GMEB1 ZC3H6 FAM187A ADAMTS7 COL9A3 MIR3663 PIM1 ENSG00000279066 MICB PRDM6-AS1 RAB40B ENSG00000215493 MAPKAP1 PHF20
ENSG00000178882 BMP5 AC008735.2 ENPP2 B3GNT4 SCAT2 AC079305.3 SMCO4 MEIS1 PABPN1 TFAP2B PLEKHA3 ASPHD1 FNDC4 CHILL1 SYVN1 ADGRB2 MIR4733HG ENSG00000235020 ELAVL4 ADAMTSL4 ZNF598 APBB2 ENSG00000259434 SPINDOC
ARF6 PSMA6 PRMT5 ENSG00000228322 AC034102.7 CNNM1 ENSG00000226425 MIR4317 ENSG00000254855 MACROD1 MCM7 CALHM1 CCKAR ENSG00000254735 PKD1P6-NPIPP1 HEATR5B RNVU1-2 SARS2 THBS2 AC138207.4 EEIG2 ENSG00000213904 ABCC4 MIR629 SDHB
VAV1 TAP1 RNA5SP155 PLA2G4D ENSG00000267144 CCDC71 IRF4 UBXN2B ADGRA1 HGS AC009133.2 ENSG00000275630 GALNT18 AC092807.3 LINC00656 TC2N AL008635.1 POLQ PUDPP3 H2AL3 ZNF626 RPL12P3 CLVS2 MT-TL1 LIAS
GRIK5 LOC105372710 MPHOSPH9 ANKRD13C U2SURP DDX19A RAB11B-AS1 PNPO ENSG00000227758 TPBG PFDN2 CHTOP COL9A1 LRRC8B S100P ENSG00000213386 OR5BA1P ISY1-RAB43 SKIC8 NDUFB3 IL15RA NOMO3 H2AC20 ZNF830 GAD1
RNA5SP237 MSRB1 MIR618 ATMIN FAM110C PRDM15 MDGA1 MSH5 UQCRB KCTD3 RNU2-34P U91324.1 GIGYF1 AC022916.1 TP53 FER1L5 MIR4689 KLHL2 ENSG00000254275 GALNT10 GRIK3 AC079447.1 ATP8A1 ENSG00000233480 LSM5
CPAP PTDSS1 OSR2 ENSG00000243022 ZSCAN18 STK26 MYADML ENSG00000223282 TMBIM6 ACSF2 GTF2H1 NSUN5 PLAU PALM2 ENSG00000247872 BRI3 SOWAHB TGFBR3L AL021878.2 GNAO1-DT LINC01018 AL133232.1 ENSG00000279086 LINC00570 DNAJC3
ENSG00000267335 DKK1 ENSG00000267001 SH3PXD2A NTN4 SSH2 ENSG00000245552 ENSG00000278922 CLDN3 ARSG RNU6-862P TMEM263-DT RTBDN ENSG00000267598 AC027031.2 HLA-DOA ENSG00000257389 PHOX2B MIR124-3 ALYREF GCFC2 SNX18 OVCA2 PRM2 SLX4IP
ADAMTS10 RC3H2 TYRO3 LOC100131425 CCDC127 UBE2F ZNF653 C15orf40 OSER1 KCNIP4 ENSG00000227370 TPBGL ENSG00000226900 PPWD1 AGBL3 ENSG00000280242 CA11 MTCH2 LINC00112 MEIOB ANTXRL ACAD9 PDE2A NEUROG1 ZBTB21
ENSG00000283580 FEZF2 ENSG00000274798 MROH2A AC119396.1 AC093904.1 C18orf63 ENSG00000237130 ENSG00000272897 SLC33A2 ABCG8 ENSG00000250115 RNU6ATAC IMPDH2 PRPF8 PLXNA4 SNRNP70 SPECC1L-ADORA2A NUP54 TSN WT1 MATCAP1 RCAN1 ENSG00000232994 COX5A
MIR4470 GPC5 PUSL1 AC027682.6 BCR FAM86C2P AGPAT2 LOC730338 VAV3-AS1 SKI NYNRIN RNU6-110P IHH MKRN3 TNFSF12 ENSG00000271220 HDDC2 ENSG00000268858 ENSG00000230080 AJ009632.2 FZD7 TNS2-AS1 ZNF566-AS1 SKP2 ENSG00000269037
ENSG00000257576 PSMB6 AL138767.1 KLF3 ENSG00000267594 OGFRL1 SLC25A24 ABHD2 ENSG00000263585 SLC25A10 LINC02247 CRYBB2P1 ENSG00000250417 ZNF425 ENSG00000271918 ENSG00000277563 ENSG00000224535 IGLV2-33 AC079336.4 SDF4 ENSG00000266501 APAF1 PRDM13 ZNF786 MIR3649
LHX6 XKR4 RN7SL2 ENSG00000276048 CEP63 AP002856.2 KCNA1 EIF4B NFKBIZ ZBTB41 PITRM1 CPM PROM2 KDSR-DT GAL3ST3 FAM240C ENSG00000248511 MAPK4 ENSG00000236848 CA13 PPATP1 WDR38 RASSF3 FAM168A TRPM2
ENSG00000280161 ENSG00000178457 UCA1 LOC124904411 C8B AL390719.2 BACE1 ITPKB PI4K2B AKR7A2 FNBP1 P2RX4 NDUFAF4 FZD10 UQCRBP2 PLEKHD1 BTBD17 AL355490.2 RORB ENSG00000280186 CELSR3 AP000808.1 IL6R ALOX5AP CD99L2
MS4A14 LINC02015 CAPN5 PTGR3 LDLRAP1 ZNF468 SNORD43 ENSG00000280053 SLC1A1 AC099343.2 APC2 CDC42 GALNT15 FABP5P5 GRM8 BOLA2P3 DGKZ IDH1 GOLGA8A SNRNP27 ZFP28-DT ESRRG SYCE2 EOMES RUSF1-DT
ICA1L ABALON CIMAP1D KIAA1586 KBTBD3 PLEKHB1 BTNL8 PINK1 AC019103.1 AL445248.1 LRIF1 C2CD4C C9orf40 TMEM128 MGC12916 BDH2 PAX6 AC118755.1 DISP3 PPP3CA IGFBP2 AAMP TNNT2 ZNF252P EFNB1
PRAC2 GPRIN1 SPIB AC084018.2 PPM1G CLK2 NXPH2 CYB5R4 RN7SKP114 JAK1 ENSG00000270504 RHBDF1P1 MAPRE1 AC020910.2 ENSG00000237264 ENSG00000253966 NEK7 ENSG00000280850 MED7 COX7CP3 DAB2 LINC01293 RASSF1-AS1 SEPTIN12 LOC124909425
ENSG00000267751 LINC01443 ENSG00000249330 TJP1 H2BC3 ENSG00000214533 LGR6 SLC68A1 ENSG00000275406 ORC1 ENSG00000272273 TSTD2 AC021188.1 KRT8P7 CRHR2 ENSG00000264881 TMEM72-AS1 RPF2 ZFYVE9 PSMA7 ENSG00000244479 TSC22D3 SPEN CENPCP1 NFYC
LINC01494 MIR99B COLEC11 ZDHHC11 ORC2 RN7SL473P PEAK1 GPR132 OTUD7A ENSG00000231827 ENSG00000187812 MIR1228 SNORD58A JADE1 HSDL2 CCDC107 AC019197.1 MIR1302-8 A2ML1 HNRNPUL2-BSCL2 SNORA60 LMNA SFTA3 GRIN2A CD300LD
PLXNC1 BBS7-DT PAH ENSG00000269035 GALNT16 LMTK1 PTRHD1 NRBP2 RAB3GAP2 CNN2 AC023825.2 ENSG00000280354 CLDN1 DBH LRRN4 LYPLA1 SARAF ENSG00000227177 LERFS ENSG00000182057 MAD2L2 ZNF561-AS1 HDLBP ENSG00000250309 LINC02323
PARPBP EXOSC3 ENSG00000120709 UAP1L1 ENSG00000176243 SMG1P3 TRMT44 ZNF85 P2RY2 CBX5 RHOV TIGIT ENSG00000261608 ABCA13 USP27X NUMA1 CD33 TMEM192 SRSF6 ZSCAN5A-AS1 ZNF17 CHKA AC100778.2 PPIAP56 ENSG00000280155
RGS7BP AMZ1 ENSG00000262660 ISG15 MYLK2 LINC01962 ENSG00000218980 ENSG00000269110 PLPPR1 CCT6P3 LAMA5 PUS7L ZNF32 ENSG00000263096 NPAS3 ENSG00000257649 TLE1 MKKS WNT5B RAB33B-AS1 FBRS TBC1D10B SLC39A13 SLC25A20 TSHZ1
ENSG00000228432 SHOX2 SUPT7L MCFD2 SPATS2L HS3ST1 ENSG00000226967 PLEKHM3 ENSG00000248740 PLA2G4C ANK2 CAPN8 ENSG00000106540 RAB2B RAB14 ACADSB ZBTB32 MSTO1 KDM1A AZI2 ZNF675 ATF7IP2 GUSBP12 LOC100420658 GAL3ST1
CCDC126 MIR548AA1 ENSG00000249519 C1QL4 MIR4472-2 OCIAD1 CEBPZ CABP7-DT PPP1CB ENSG00000228055 LL0XNC01-250H12.3 LOC124904242 FUBP3 BHLHE41 H4C13 SERINC3 ANGPT4 CATSPER2 NUP160 ZFAND3 STRIP1 ENSG00000272789 VIRMA-DT DOK3 NDRG4
UCHL5 SOS2 LOH12CR2 WDR18 LOC100422263 IGFBP4 ENSG00000215720 TTC32 TEDC2 MAPK10 ZNF287 AC010531.5 IGFLR1 ZNF7 CCNF COL8A2 ENSG00000249740 RNU5A-1 C3orf18 LOC124905349 MIR23A FAM20A DAB2IP MBNL1 KIF1C
ENSG00000283234 LOC100271832 AC135178.4 AC244517.4 PUS1 CREG1 TMCO1 GP6 ARRDC1-AS1 ENSG00000256248 MIX23 ENSG00000267748 IFITM3 VPS35L PARL RNF115 PLEKHG6 ENSG00000267559 EZH1 ARHGAP39 GRAMD1C ENSG00000234784 LOC124905069 TEK S100A4
ENSG00000242737 ENSG00000235910 CDH26 ENSG00000182814 BBLN DBNDD2 HIVEP3 ZFP1 PTPA BIRC6 ENSG00000231170 TFB2M CMTR2 ASB5 TOMM70 LIN37 EXOSC8P1 PALMD SSRP1 LINC02569 RNF141 B4GALNT1 CCNI AC104472.1 RNU5D-1
AL365204.2 WHRN FBXO5 RNU6-430P MPRIP SELENOP TMEM158 AL133387.1 LETM2 ENSG00000279495 MIR4736 CSNK2A2 ENSG00000234350 ENSG00000244480 NUDT18 C2 ACTR8 ENSG00000277809 FSIP2 AC013546.1 PCYOX1 NEIL1 AC110048.2 DLEU2 AC079336.1
YAF2 BRD7P5 RMST RANBP3 BRK1 SMIM20 RPS3AP5 TKT C1orf174 IFT172 MYRF-AS1 UQCRHL AC009102.2 DCST2 ZKSCAN5 CRTC3-AS1 ENSG00000261487 ENSG00000267036 LOC105371574 PFN4 PRRT1 USH1G AC110058.1 FGL1 TGFBI
CTU2 HS3ST5 C20orf141 AJ239328.1 NEDD4L SELENOM DRC11L LOC101930276 ENSG00000248118 TTC16 RFWD3 ENSG00000278404 RNA5SP440 MAP3K14 AC243829.1 WDR20 CEMIP ENSG00000230665 CTDP1 BTG2 ARHGEF18 SNORA72 RAB20 EPB41L4A-DT KRT86
EXOC6 PSCA ENSG00000213946 MMP11 SLAMF7 UQCRC2 POU6F2-AS1 MIR7850 PRKAG1 DUX4L18 BKGD CD59 LZTS1-AS1 TRBJ1-4 ENSG00000257327 ENSG00000260057 AC004637.1 NDUFB2-AS1 NKD2 FAN1 EMX1 DPM1 ENSG00000217801 LINC01531 PFKM
OR10S1 IL5 MRPL11 GPX2 AC010327.5 C19orf81 ZKSCAN8 NRXN1 TASOR2 B3GNT2 SNORD36B TMEM63B CD164L2 AP000547.3 CD86 ABCB6 TMEM14B JARID2 MIR641 FRMD5 LIX1L RPL35P3 ZNF433-AS1 THAP1 ENSG00000269859
AC008738.1 ENSG00000227495 ACSM2A ENSG00000254027 MYOCD ZDHHC19 LOC730668 MIR3177 DUS4L ESRP2 ENSG00000236773 AC105393.2 Z99572.1 RPL7 HSD17B8 CPLX3 TMEM117 ACTG1P25 MAP7D2 STYXL2 ENSG00000251003 AC099313.1 LCT-AS1 GABPB1 AC002470.1
RNF217 CNTNAP3B LINC01833 C5orf24 LINC02537 NECAB3 ENSG00000266953 KIF20B VAPB ENSG00000279221 AKR1C1 LINS1 TRIM17 RPS2P53 RNU6-316P C1orf167 SETP11 SDE2 NPY5R AC024909.1 WASHC3 ENSG00000282728 PTHLH USP46 SH3TC2
HMG20B ARHGEF15 ATCAY BICD2 AL359881.3 ENSG00000231470 AL512791.1 KCNA2 AC093152.1 GUK1 SLC35A5 LOC100419572 ENSG00000216740 AC005920.1 SLC35F1 CDC5L FBXO25 PPP2R5B ENSG00000247699 GPR176-DT AC107373.2 MIR365A EIF3I ENSG00000254223 SLC34A3
BCAS2 FBLN5 AL513321.2 FOXK2 TAF9 ING4 ENSG00000240338 TOP6BL DSC3 LOC285804 FAM181A AL133499.1 HEPH ACTR6 RNU7-195P NKAPL EMSY ENSG00000259655 ENSG00000256448 RILPL2 BMPR2 ENSG00000278531 ENSG00000188365 MRPS17 GHR
LINC02016 SIM2 MAP3K1 HPSE NCBP2AS2 GLDN NR5A1 QPRT LINC01097 ENSG00000230690 LRRC75A NAALAD2 TRPM5 ARHGAP28 MIR3155A MED15 RAB11FIP5 MRS2 C1QTNF5 ENSG00000268061 ENSG00000238266 ENSG00000251015 ANXA8 ENSG00000126861 MT-TN
ENSG00000230104 FIRRE RHEB DPPA4 ORAI3 ONECUT1 AC117383.1 LINC02389 ENSG00000267120 LDC1P DRD4 NPHP1 SDS BCL6B ZNF232-AS1 RPS2P31 CST2 ABHD12 ENSG00000229360 FBH1 GSG1L TRPA1 LY9 P2RX3 PTPN11
SLC6A9 SCARF2 H4C3 HAUS7 MCFD2-AS1 ENSG00000273179 PBX3 VGF HSD17B11 ZNF750 SPARCL1 SHTN1 ENSG00000234556 TIMM21 CRACDL GRK3 FAM193B ACCS AGMO ENSG00000258754 DPP4 HMMR AADAT AC009560.1 CRAT
COA1 PCYOX1L AC025822.2 DHPS AC114803.1 DSCAML1 AP003119.1 ENSG00000248127 RAET1L HES6 ENSG00000230026 IGSF9B LRRC28 CARD14 ENSG00000261348 ENSG00000225506 CDK5R2 ENSG00000269954 AC099681.2 MT1JP AC005606.2 APBB1IP PKN2 SUFU ENSG00000274874
SNX10 ENSG00000265125 AC009061.1 AL049794.2 TNFAIP3 SLC7A1 BCL2L12 AC005703.4 ANKRD27 IFT70A MCAT ENSG00000261437 ENSG00000251680 RNF224 CREBL2 RAD51AP2 CDSN ZNF354B LINC01280 LOC105372753 PGF MIR4512 PLOD2 C1orf116 LINC03227
NUTM2B-AS1 MTHFD2 PPP2R1A TRPV4 MSR1 SEC61A1 CBLB MCHR1 HDAC1 TNFRSF6B ABCA9 SNORD35A DYNC1LI2 LINC02363 TTI1 TMEM37 MOB3C DNAJC13 HDDC3 GYG1 ENSG00000225008 AC010907.1 IFITM2 CDC14A ZG16B
KNG1 TAF1 ENSG00000237436 RWDD4 LRRC37A3 CD44-DT FPR2 ENSG00000278887 GPAT3 AL353740.1 ERMN CSPG5 PLD2 BRDT FNIP1 LYPD4 RNU6-611P ATP6V1C2 TRAF6 AC005529.1 IWS1 GPR171 ZSCAN12 ENSG00000260990 EWSR1
UBE2V2 KCNN3 POU2F1 STX2 MDK COMTD1 SIGLEC10 PCLO FGF18 HEPN1 ENSG00000265262 ENSG00000242908 CCDC178 PADI4 XRCC3 GARIN2 ENSG00000272679 LHPP PLEKHF2 SNTB1-AS2 AL645608.8 PFKL ENSG00000279982 ZMYND19 GLMN
GINM1 ENSG00000230046 CHDH TFPI TIMM17A FAAP20 RAD51AP1 PTPRB ENSG00000228956 AC015795.1 FBXW11 ENSG00000267168 LIPA ZNF45 S100A13 OBSL1 ENSG00000235062 ENSG00000279781 MIEF2 ELOVL2-AS1 SIRPA PRKCB GAS1 ENSG00000266973 ENSG00000229582
AC113194.1 TRIM28 SLC37A2 REXO5 ZMYM5 RNPEPL1 LOC105370792 AL139383.1 MIR107 LOC124901355 AP003068.3 HAGLR TOM1L2 LINC03051 BRWD3 KLHL26 PAN2 PCNA ENSG00000242162 NMT1 ENSG00000260382 ENSG00000250564 AC138932.2 ENSG00000258527 ENSG00000223635
PGP ENSG00000250770 RNVU1-14 DUSP19 AP3M1 LRRC9 CFAP418-AS1 LINC02735 EPC1-AS1 MAGI3 FLYWCH1-AS1 CLK4 FBXO42 ZGPAT KLHL27 STPG3 MEG3 CFAP276 ENSG00000233695 DNASE1 ENSG00000254286 NCKIPSD AP001625.2 CATSPERT NUDT19
ARMC9 PRDX2 RPL32 FJX1 ENSG00000243696 AL512598.1 ENSG00000242759 ENSG00000268400 IGFBPL1 ACTR3B ENSG00000267129 ENSG00000224361 ENSG00000234204 ST6GALNAC1 TIMCC AL645608.2 ART1 ENSG00000259910 AC026461.3 DCBLD1 SLC12A4 ANKRD37 ENSG00000258677 TRIM31 PORCN
ENSG00000204685 SLC30A4 RBPJL REV1 TRAP1 KIF26B CBFA2T3 IL6ST TWF2-DT AC019254.2 NRBP1 ARSB SLC14A1 AC131212.1 RPSAP31 SEMA3D HEMK2 TYW3 SEMA6A-AS1 IGLV1-44 ENSG00000258679 COMMD6 KDR ENSG00000180071 LY86
TMED9 IGHJ1P PPP6C EPC1 ENSG00000228261 ENSG00000268083 UPK2 RPL4 ENSG00000274051 ENSG00000270570 ENSG00000182351 CYB5R2 NADK2 CCSER1 WDR48 ZKSCAN2 ENSG00000203497 PPIB CALHM5 TMEM231 NCOA6 HNRNPH2 STON2 KCTD6 TRPC1
AP001266.2 ENSG00000226355 REDIC1 ENSG00000257622 ENSG00000228323 EVI5 NAP1L6P KRT18P68 RABGEF1 ENSG00000272801 F8 TMLHE MRPL15 PEX5L-AS2 APOBR MIPEP ENSG00000268564 AC127029.2 ZNF98 RPS6KB1 SCML2 ATP6V1H ENSG00000227001 GUSBP5 AL583722.3
ENSG00000281548 AL358937.1 INKA2 EGFR-AS1 GLP1R TMEM41A RIMBP2 UGDH-AS1 HIRIP3 RNA5SP353 MIR1913 GCC1 CT69 RLF AL157904.1 GTF2IRD1 SNORD14A RNVU1-19 MIR6081 SETMAR COQ2 AL117335.1 PSD RASA3 MTND4LP17
ENSG00000249069 ANXA13 CRB3 MAP6D1 AC105105.3 ZNF578 RNU2-2 SUV39H1 ZNF91 CSTB ENSG00000256717 CHORDC1 AC048341.2 PRTFDC1 ENSG00000240992 CA12 BLOC1S6 PSIP1 RTL5 VPS50 MIR139 FMNL3 FOXA1 ZNF761 MIR4479
SLC8A2 TNFSF14 PANK1 PDE1C NME4 SNX30-DT AC007292.2 MIR1244-2 RNU6ATAC39P VPS37C LINC00908 TPD52L2 GSTM2 ENSG00000254607 LINC01664 RNU4-2 PFKFB1 DCUN1D4 CARHSP1-DT BICDL1 ENSG00000229539 RBFOX1 LRATD1 MIR587 LOC729654
MAVS AL031274.1 ZNF827 TRIM35 HENMT1 LOC100132659 SEC22C LIMK2 ENSG00000245958 TEX264 CSTF1 ENSG00000205488 LEAP2 ENSG00000261349 C11orf68 FZD10-AS1 LINC01829 CLMP SNCA-AS1 ANO6 FOXR1 CD151 RPL23AP82 CNGA1 ENSG00000213018
ENSG00000283586 LOC101927793 ECEL1 MTM1 LINC01864 ZNF280C MAPK15 ENSG00000214210 CPXM2 PCIF1 AC024361.3 RPF1 ENSG00000264714 AC008686.1 KPNA1 PPP1R26P1 VPS72 SELENOH ENSG00000230729 MRPL57P7 CRADD ENSG00000279160 PSMA3-AS1 SMAD9 AC006116.9
ST7L HSPA6 PELO-AS1 LINC01148 ENSG00000260000 AL050320.1 LOC105375070 ENSG00000118976 F7 RPS6P1 EPB41L4B SF3B1 ZNF384 TM2D1 NOL4 PLCH1 PTF1A MTURN AP003472.2 CCDC154 CLTCL1 CDC42EP1 SNORA10 LCMT1 CARD19
MIR7853 RABGGTA CPSF3 AC015813.4 KCNJ5 SMIM10L2A HARBI1 ACVR1C ZNF843 BCDIN3D ENSG00000259059 AJ003147.1 DUT-AS1 NTN3 APOH PLEKHA7 SERPINB5 ENSG00000242242 BEND3P2 AP2A2 CCNO DHRS12 VWA3B ITGA11 ENSG00000249149
MIR367 CSDE1 AVEN TWNK ADD3 LOC101928266 FAM238A RAB11A NAA40 ICE1 MFF-DT TNNC2 ENSG00000280277 AL590822.1 CDC25B ENSG00000228141 ENSG00000231243 RAP1A RNU6-953P KARS1P2 ARRDC3-AS1 PARLP2 SORBS1 GAB3 SMLR1
FXR1 ENSG00000242244 AK9 PLGLB1 AC012456.1 ARID4B GNPTAB RNVU1-2A ENSG00000255641 ENSG00000230865 SMCHD1 KBTBD13 ATF7-NPFF TMEM190 SVIL-AS1 ENSG00000220745 DSN1 PTBP1 MIR4540 TRBJ2-1 LYPD8 RNU6-1 ENSG00000237490 ENSG00000280160 ENSG00000224579
NCF4 RBM17 LARS1 AL096869.3 FAM157A ENSG00000205361 AL157813.1 GLRX3P1 ENSG00000249786 MSLNL FLNB DTX2P1-UPK3BP1-PMS2P11 AC023669.1 PGLS FAM86B2 CDKN2AIP MYO1F LINC00554 MRPL16 NDUFS8 SLCO4A1-AS1 SLAMF1 IFI27 LOC112268032 TSPY26P
GXYLT1 TCIM ENSG00000274693 CUL4B ARHGAP25 AP003419.3 ENSG00000214796 ENSG00000235189 NRK LOC284798 ENSG00000233747 TXNRD1 ZFP91 MIR3166 SARS1 ENSG00000283602 MIR425 ENSG00000225931 RNASEK-C17orf49 H2BC10 ENSG00000271711 PPIE AP001412.1 ENSG00000266282 CYP17A1-AS1
NUDCD1 BRCA2 ISL2 BRAF CTTN DDA1 PDE5A EPHA4 VSIG2 ENSG00000267685 AC113391.1 LINC01124 POLRMTP1 CT55 P2RY11 TTTY15 ZNF613 MCL1 ENSG00000251485 LYNX1 KRT18P15 NDFIP1 ENSG00000179342 IRS2 ADIPOR2
CA5BP1 FBXO10 ENSG00000279441 NELL1 PVT1 GAD2 MEMO1P4 ENSG00000256372 ENSG00000231208 TXN UQCC1 BTBD7 CHKB-DT SLC25A52 ARSJ PCGF3 SLC2A12 TRAPPC2L CD300LF TWIST1 GIMAP1-GIMAP5 DLG1-AS1 NR2C2 TAFA4 STK32C
AC093512.1 CHRNG GPR166P IFNAR2 ENSG00000224700 AC018553.2 AL133355.1 RNF215 TRERF1 FUT4 GPIHBP1 TLR9 ZNF487 SEH1L GPR157 SLC49A4 ENSG00000280222 KDM6A KLF5 KLHL31 SPRY4 NREP BCO2 TBC1D8B AC115102.1
CLEC20A ENSG00000215105 PIK3CD-AS2 GOLGA4-AS1 AARSD1 MCRIP1 ENSG00000264545 ENTPD5 DMRTC2 MYO5A ENSG00000223843 CCNT1 ENSG00000271707 AC093503.2 ENSG00000234773 ETV4 GUCY2D RALY AC008750.5 CFAP45 LINC02987 SLC25A6P3 AC005225.2 ARL8B ENSG00000280239
ENSG00000226803 ENSG00000213642 ENSG00000262703 ENSG00000230212 TYSND1 HLA-DQA1 GPER1 EIF3H IRS4 CD24 AC009063.1 PCSK4 KANSL1-AS1 IFRD2 GPSM1 IBA57 ENSG00000276496 MED16 ZNF469 PPIG TPRXL OVGP1 ELOCP18 ZNF736 ZSCAN1
EEF1A2 BRINP3 SLFN12L ENSG00000261094 ENSG00000230637 SNORA7A TRIM36 APEX1 SCGB2A1 GAS2L1 OCLN MT-ND2 SEPTIN11 MIR140 CIDECP1 LTV1 MSL3P1 ANGEL1 ENSG00000236519 RNPC3-DT EXO5 EEF1AKMT1 ENSG00000260165 ENSG00000253125 PTGIR
RPL10L ETFA RARRES1 ZNF506 CARNMT1 OGN TNPO2 SLC16A8 FRMPD1 KRT8P44 DLEC1P1 B4GALT7 SPACDR MYL12A PAWR IGLVV-66 LNX1 GUCA1B RDX AC124283.3 TNFRSF10C CCDC175 NMD3 PTGES SCYL3
RXRB ENSG00000261471 RPL7AP67 HSP90AA1 CPEB3 EPAS1 MRPL21 NOS3 SOCS6 AC105219.2 ENSG00000270754 AS3MT MAP3K4 EFHB CAMKMT HTR6 CTSH NAGPA-AS1 CWC15 ENSG00000256209 INTS9 ZNF449 LCN15 FGA TSR1
ENSG00000221857 ARPC2 ENSG00000123009 AL138963.4 ENSG00000159247 ENSG00000235924 AC068580.1 MIR6819 POLR2J2 TBCK ENSG00000269514 AL627171.1 EML4 MEF2D USP50 ENSG00000280260 ENSG00000227028 INSM1 ENSG00000218027 FBL C8orf44 AL389889.1 TBC1D17 ENSG00000279725 PGLYRP2
SLC25A29 CCDC184 WDR82 LINC00365 CCM2L GPX7 MAK SOAT2 MMP19 AC135050.3 ZNF790-AS1 ENSG00000250986 CNIH4 MIR3611 KRT7-AS SGMS2 PMS2P3 ESAM-AS1 KIAA1143 AL139246.5 LRRC43 ADGRL1-AS1 SH3GL1 FERMT3 LRP2BP
CPEB1-AS1 AL137071.1 LINC00304 RIC3 ENSG00000258881 GTF3C1 IGLV3-15 P2RX5 CCDC196 GABARAPL1 GABRG3 TRIP10 ENSG00000249669 ICMT AC090844.2 HOXD1 AP003031.1 NCOR1 SCN4B TMEM126A AC078802.1 TDH GOLGB1 TXNRD3 TFR2
